Organism: Homo sapiens
Source: Gene Ontology annotations
Aspect: biological process
Evidence codes: IDA direct assay; IEA electronic annotation; NAS non-traceable author statement

Genes annotated directly (4):
- ADGRV1 (adhesion G protein-coupled receptor V1): involved in, NAS PMID:25406310
- PDZD7 (PDZ domain containing 7): involved in, NAS PMID:25406310
- USH2A (usherin): involved in, NAS PMID:25406310; IDA PMID:36964137; IEA
- WHRN (whirlin): involved in, NAS PMID:25406310

Complexes and other annotated entities (1):
- USH2 complex: involved in, NAS PMID:25406310

Further genes annotated to more specific terms (23):
- ATP8B1 (ATPase phospholipid transporting 8B1)
- PLS1 (plastin 1)
- MYO3B (myosin IIIB)
- SLC4A7 (solute carrier family 4 member 7)
- GRXCR1 (glutaredoxin and cysteine rich domain containing 1)
- KCNQ1 (potassium voltage-gated channel subfamily Q member 1)
- REST (RE1 silencing transcription factor)
- GABRA5 (gamma-aminobutyric acid type A receptor subunit alpha5)
- CLRN2 (clarin 2)
- GABRB3 (gamma-aminobutyric acid type A receptor subunit beta3)
- JAG2 (jagged canonical Notch ligand 2)
- ANKRD24 (ankyrin repeat domain 24)
- OTOGL (otogelin like)
- TPRN (taperin)
- TSKU (tsukushi, small leucine rich proteoglycan)
- GABRB2 (gamma-aminobutyric acid type A receptor subunit beta2)
- SOD1 (superoxide dismutase 1)
- LRTOMT (leucine rich transmembrane and O-methyltransferase domain containing)
- USH1C (USH1 protein network component harmonin)
- PAFAH1B1 (platelet activating factor acetylhydrolase 1b regulatory subunit 1)
- STRC (stereocilin)
- IFT88 (intraflagellar transport 88)
- MYO6 (myosin VI)

GO term: inner ear receptor cell differentiation
The process in which relatively unspecialized cells, acquire specialized structural and/or functional features of inner ear receptor cells. Inner ear receptor cells are mechanorecptors found in the inner ear responsible for transducing signals involved in balance and sensory perception of sound.
Identifier: GO:0060113
Synonyms: inner ear hair cell differentiation
Parent terms: is a mechanoreceptor differentiation; part of inner ear development
Child terms with annotated genes: inner ear auditory receptor cell differentiation (17); vestibular receptor cell differentiation (2); inner ear receptor cell development (24); inner ear receptor cell fate commitment (1)
